Gene list: positive regulation of acetylcholine secretion, neurotransmission (GO:0014057)
Species: Caenorhabditis elegans
Database: WormEnrichr library GO Biological Process 2018
Set type: genes annotated to a Gene Ontology biological process

Genes (11):
- aex-1 (C2 domain-containing protein aex-1)
- aex-3 (MAP kinase-activating death domain protein)
- egl-21 (Carboxypeptidase E)
- egl-3 (Neuroendocrine convertase 2)
- egl-30 (Guanine nucleotide-binding protein subunit alpha)
- egl-8 (1-phosphatidylinositol 4,5-bisphosphate phosphodiesterase;1-phosphatidylinositol 4,5-bisphosphate phosphodiesterase beta egl-8;Phosphoinositide phospholipase C)
- gar-3 (Muscarinic acetylcholine receptor gar-3)
- rho-1 (Ras-like GTP-binding protein rhoA)
- sphk-1 (Sphingosine kinase 1)
- unc-29 (Acetylcholine receptor subunit beta-type unc-29)
- unc-73 (CRAL-TRIO domain-containing protein;DH domain-containing protein;Rho guanine nucleotide exchange factor 26;Triple functional domain protein)
